Organism: Nakaseomyces glabratus CBS 138
Source: Candida Genome Database phenotype annotations

Genes whose perturbation gives this phenotype (1):
- ARO8 (bifunctional 2-aminoadipate transaminase/aromatic-amino-acid:2-oxoglutarate transaminase): null, haploid, classical genetics PMID:20199593

Phenotype: protein/peptide accumulation: decreased (hydrogen peroxide)
Parent terms: is a protein/peptide accumulation: decreased
